# Well Differentiated Hepatocellular Carcinoma

Organism: Homo sapiens
Source: DisGeNET, all sources
Class: Neoplastic Process

Score below 0.1, mostly text-mined (8):
CTNNB1, FOLH1, SERPINA1, SPP1, ACKR3, RTN4R, ALPK2, LOC110806263

UMLS: C3273033
